Other heart block
Homo sapiens, Enrichr library PheWeb 2019

Set type: genes mapped to variants associated with a trait
Resource: http://pheweb.sph.umich.edu/

Genes (11):
- CACNA1I (calcium voltage-gated channel subunit alpha1 I)
- EXOC6 (exocyst complex component 6)
- FGF12 (fibroblast growth factor 12)
- NRG3 (neuregulin 3)
- PCDH15 (protocadherin related 15)
- PRKACA (protein kinase cAMP-activated catalytic subunit alpha)
- PRR12 (proline rich 12)
- RPS19BP1 (ribosomal protein S19 binding protein 1)
- SLC8A1 (solute carrier family 8 member A1)
- SRBD1 (S1 RNA binding domain 1)
- TMEM132B (transmembrane protein 132B)
